GO term: anandamide 8,9 epoxidase activity
Species: Homo sapiens
Database: Gene Ontology annotations
Description: Catalysis of the reaction: N-(5Z,8Z,11Z,14Z-eicosatetraenoyl)-ethanolamine + O2 + reduced [NADPH--hemoprotein reductase] = H+ + H2O + N-(8,9-epoxy-5Z,11Z,14Z-eicosatrienoyl)-ethanolamine + oxidized [NADPH--hemoprotein reductase].
Identifier: GO:0062187
Parent terms: is a anandamide epoxidase activity
Aspect: molecular function
Evidence codes: EXP inferred from experiment; IDA direct assay; IEA electronic annotation

Genes annotated directly (3):
- CYP2D6 (cytochrome P450 family 2 subfamily D member 6 (gene/pseudogene)): enables, EXP PMID:18698000; IDA PMID:21289075; IEA
- CYP2B6 (cytochrome P450 family 2 subfamily B member 6): enables, IDA PMID:21289075; IEA
- CYP3A4 (cytochrome P450 family 3 subfamily A member 4): enables, EXP PMID:20702771; IEA
